Organism: Drosophila melanogaster
Source: Alliance of Genome Resources curated wild-type expression

Genes expressed here (1):
- Dnaaf4 (Dynein axonemal assembly factor 4): (embryonic stage, RNA in situ) PMID:35873488

Structure: embryonic immature lch5 neuron
Immature neuron in the embryo that will become a larval lch5 neuron (Gonsior and Ismat, 2019). These cells are found in abdominal segments and they have a stereotypical teardrop morphology (Gonsior and Ismat, 2019). After embryonic stage 12, they rotate so that their previously ventral-facing dendrites point dorsal posteriorly (Gonsior and Ismat, 2019). This rotation is followed by a migration, along with the other lch5 precursor cells, from a dorsal position to the more lateral one seen in the larva (Gonsior and Ismat, 2019).
Identifier: FBbt:00052566
Parent terms: is a lateral abdominal chordotonal organ precursor cell; is a embryonic immature chordotonal neuron
